Disease: hereditary angioedema
Species: Xenopus laevis
Database: Alliance of Genome Resources disease annotations
Description: An angioedema that is characterized by recurrent episodes of severe swelling of the skin and mucous membranes.
Identifier: DOID:14735
Synonyms: HAE; HANE; hereditary angioedemas; hereditary angioneurotic edema; hereditary angioneurotic edemas
Parent terms: is a autosomal dominant disease; is a angioedema
Child terms with annotated genes: hereditary angioedema 3 (1)
Evidence codes: IEA electronic annotation

Associated genes (11):
- angpt1.L (angiopoietin 1 L homeolog): implicated via orthology, IEA based on ANGPT1 (Hsa)
- angpt1.S (angiopoietin 1 S homeolog): implicated via orthology, IEA based on ANGPT1 (Hsa)
- f12.L (coagulation factor 12 (Hageman factor) L homeolog): marker via orthology, IEA based on F12 (Hsa) | implicated via orthology, IEA based on F12 (Hsa)
- f2.L (coagulation factor II, thrombin L homeolog): marker via orthology, IEA based on F2 (Hsa)
- f2.S (coagulation factor II, thrombin S homeolog): marker via orthology, IEA based on F2 (Hsa)
- f7.S (coagulation factor 7 (serum prothrombin conversion accelerator) S homeolog): marker via orthology, IEA based on F7 (Hsa)
- hs3st6.L (heparan sulfate-glucosamine 3-sulfotransferase 6 L homeolog): implicated via orthology, IEA based on HS3ST6 (Hsa)
- hs3st6.S (heparan sulfate-glucosamine 3-sulfotransferase 6 S homeolog): implicated via orthology, IEA based on HS3ST6 (Hsa)
- kng1.L (kininogen 1 L homeolog): implicated via orthology, IEA based on KNG1 (Hsa)
- kng1.S (kininogen 1 S homeolog): implicated via orthology, IEA based on KNG1 (Hsa)
- myof.L (myoferlin, gene 1 L homeolog): implicated via orthology, IEA based on MYOF (Hsa)
